# myelencephalon

Organism: Homo sapiens
Source: Harmonizome dataset TISSUES Text-mining Tissue Protein Expression Evidence Scores
Set type: tissue
Association: protein-tissue associations from automated text-mining of biomedical literature
Measurement: association by text-mining

The posterior part of the developing vertebrate hindbrain or the corresponding part of the adult brain composed of the medulla oblongata. (BRENDA Tissue and Enzyme Source Ontology, BTO_0000758)

Genes (605):
PNMT, FOS, TH, BCS1L, TAC1, DBH, NPY, CHAT, SLC17A6, GAD2, PRLH, CALB1, GJD2, CRH, DTNA, ACHE, NPS, GAL, PRNP, CALCA, NTS, TRH, SLC17A7, POMC, AGTR1,
IGLL5, CCK, CALB2, TACR1, PDYN, TPH1, HTR1A, GAD1, PVALB, EZR, SST, GABBR1, ATXN7, PENK, ATXN3, GRIA1, SLC45A1, DDC, GRIA4, PNOC, OPRL1, SLC17A8, REN, OPRM1, MARCHF7,
HCRT, ABAT, KNG1, ACE, GRIN2A, TSEN54, DECR1, SDF4, ACE2, AVP, NPPA, FOSB, NVL, NOS3, HTR3A, ADRA2A, LRCH4, AGT, SOD2, PXDN, OLIG3, GRID2, MAP2, GFAP, RBFOX3,
TRPC7, GPHN, EIF4G2, NPB, BDNF, ADCYAP1, GRM1, NGF, ROBO3, HDC, PYY, GLB1, GPR143, C1QL4, HNMT, CA13, SYP, ZKSCAN4, GRIN2C, CARTPT, JUN, TLX3, PTF1A, HCRTR1, PANX3,
P2RX6, ADM, ACSF2, GUCY2C, NPR1, CDH8, HMX3, CNR1, ADORA1, TCTN2, GRM7, KCNC3, C1QL3, BCHE, TTC19, SMCO4, INS, PLEKHG4, NTN1, PLD6, GPR18, GRM2, UTS2, CACNA1A, MBP,
ADGRA1, KCNA2, HRH1, CSPG5, TRBC1, TSEN34, EIF2AK3, CNGA1, NPFFR2, PRLHR, SLC32A1, CSAD, ACSBG2, NPY2R, KCNA1, NLN, HRH3, PCDH7, PBX3, IARS1, DMBX1, F11R, MAOB, TECTA, KCNC1,
TNR, NMU, GCG, ZMYND19, GLS2, FUT2, DSCAM, OXTR, PNMA2, GLS, UCHL1, POLG, NUP62, GRIK1, SELENOM, LEP, NR3C1, SLC52A3, MAOA, GRM5, TSEN2, CHRM1, P2RX2, CA4, DNAH8,
GDNF, CBS, SKOR2, NCAN, HK1, MC4R, MGAM, NR3C2, CALM2, FBXW11, MDGA2, SLC6A1, CALM1, GAP43, UCN, ATOH1, GRIN2B, PANX1, PPM1F, CCKAR, PCDH10, LEPR, CLIP1, P2RX1, HMOX2,
CHGA, CCNA2, EHMT1, SLC6A4, GIPC3, HSPA4, MYRF, NTF4, CALM3, EDN1, TNPO2, TACR3, ADRA1A, GHRL, MLN, PJVK, APLNR, ENO2, RELN, VANGL1, PRMT8, GNRH1, LBX1, DCC, RARS1,
CHRNA4, EDNRA, GRIK4, UNC5C, TRMT1, CPLX2, AP1S1, MAPK3, CHRM4, HOXA6, CALCB, PNPLA6, PEX19, NTM, DPF1, VGF, FRMD7, TKT, CREB1, NRL, MBOAT7, DPYSL3, MAP1B, OR51E2, MPST,
PRIMA1, DAO, HMX2, PSME4, PPY, GLUL, TAMALIN, GHSR, ESR1, BCAN, AQP4, NT5E, FOXD3, EN2, STAM2, HOXB5, EDN2, ALPG, ALPL, ALPP, CASP3, MDH1, HTR1F, MDGA1, GRIN2D,
CDH22, STUB1, IGF1, DAGLB, MAPT, CFD, CBLN1, NTF3, ACP3, SOX14, CNTN6, FEM1B, PSENEN, SGMS1, GCH1, IDH3G, RARS2, NOL3, SHOX, FUS, TNPO1, ADRA1D, FRY, ROBO2, TAC3,
MME, WIPF3, MED12, FRAT2, IDH3A, PIK3CD, UBC, MAP3K3, BAX, BDH1, NPFF, NKX1-1, NRCAM, MANF, CS, PRAMEF6, RPS27A, ALG1, CDH11, MT1B, PTGR1, IDH3B, TNPO3, SNCB, TGIF2,
KCNJ4, HDAC10, EARS2, CAT, NISCH, AKT1, GAPDH, GIPC2, HOXA2, TRIM37, DPYSL4, TRPV1, BDH2, CAPN6, HAND2, UBB, PAF1, TWNK, ADRA2B, HMX1, DYNLT1, NENF, LMX1A, CSN3, IAPP,
APEH, FH, MDH2, KCNJ10, AEN, ADRA2C, HOXB1, PCDH9, ST8SIA2, DAGLA, ATG4B, MLNR, PSMA1, NOP56, SLITRK1, APBB1, OGDH, SNED1, ACSBG1, RICTOR, SERPINA9, MAPK12, FKTN, SLC18A2, HCRTR2,
NKD2, EPHA4, POU4F2, DNTT, KCNJ5, DUOX2, NEO1, FGF2, DUOX1, PAX2, MLF1, CORT, ATP2B2, CAMK2G, PTPRN2, NPTXR, KCNN3, ANTXR2, FAT1, ATP1A3, STRN, LMX1B, NELL2, BLOC1S6, EGR4,
MVP, POU4F3, NEU2, SLC17A5, KCNH6, INSRR, DEGS1, LPCAT2, SPTA1, PHOX2A, SCG2, PRKG2, OFD1, HAPLN1, NLGN2, MT1A, SLC8A2, REXO2, GSAP, KCNJ9, RPGRIP1L, EGR3, ABCB6, RORA, CAMKK2,
HDAC8, GLG1, SACS, EFNB3, GAN, EGR2, SP8, AKR7A2, SLURP1, NPR3, GRIA3, CACNA1G, NEUROG1, WNT1, PLD2, CPA6, CA10, HSD11B2, CBL, NGFR, MLYCD, EN1, TGOLN2, AGA, CLN3,
BMPR1B, TARDBP, RPIA, EPHX1, SLC18A3, GJB1, CREBBP, PIK3CB, VCAN, PCDH11X, SOX21, AKR1D1, NDUFS4, AIF1, FNDC5, TRPA1, NPHS1, RANBP3, PATJ, GPR162, FGF14, NARS1, EXT1, GLRA2, HTR1D,
MAFG, LCMT2, SARS1, PLXNA2, FBXO17, LMNB2, DFFA, VRK1, STAC, MAP2K6, RPS6, KCNC2, PAGE5, NRP2, KHK, PLXNA4, GCAT, CFL1, CPLX1, SPAG11A, KCNE1, RIMS1, GJC2, PRSS50, NLE1,
FAS, CYP1A2, BLK, SYT2, HCN2, HEXA, P2RX3, UCP2, SEMA6A, HCN1, SPAG11B, CDK5, CYP2E1, EHHADH, EPHB3, KCNJ16, HMOX1, EDA, L1CAM, NPY1R, GJC1, ROBO1, TRPM1, KCNA6, TACR2,
CYP3A4, SCN8A, SPR, ADORA2A, AVPR1A, BTD, CYP1A1, GANC, PSPN, UTS2B, MAP4, RDX, KYNU, FNDC3A, SUMO1, IGFBP5, DGAT2, FMN1, HSF2, GLUD2, CAMK2B, FXN, PPIG, TRPM3, STOM,
EHF, PAH, NR0B1, NFKBIZ, EFNA2, CA2, ZNF185, HRH2, KCNMA1, GRIA2, CYP11B2, MSN, PCDH11Y, ASCL1, ATP2B1, SCTR, SQSTM1, NRG1, MARCKS, SLC1A6, BCO1, NEUROG3, CRYAB, DPP7, ZMPSTE24,
MGLL, DNM2, NPPC, POLDIP3, TNF, ADRA1B, NEFL, VIM, UTS2R, MYO7A, GGH, PSAP, DMPK, CYP26B1, FGF5, COX5A, UCN2, IGBP1, IGFBP2, NAIP, HPX, CCKBR, MCHR1, HSPA8, PYGB,
EPHA3, ENPEP, PYGL, FOXP2, SLC1A3
